adenine and adenosine salvage IV
Saccharomyces cerevisiae, YeastCyc, ConsensusPathDB

Genes (5):
AAH1, APT1, APT2, HPT1, XPT1
